Organism: Gallus gallus
Source: Gene Ontology annotations
Aspect: molecular function
Evidence codes: IEA electronic annotation

Genes annotated directly: enables, IEA (6):
- HSF1 (heat shock transcription factor 1)
- HSF2 (heat shock transcription factor 2)
- NCOA2 (nuclear receptor coactivator 2)
- RXRA (retinoid X receptor alpha)
- SMYD3 (SET and MYND domain containing 3)
- VAX1 (ventral anterior homeobox 1)

GO term: RNA polymerase II intronic transcription regulatory region sequence-specific DNA binding
Binding to an RNA polymerase II intronic DNA sequence that regulates the transcription of the transcript it is contained within.
Identifier: GO:0001162
Parent terms: is a RNA polymerase II transcription regulatory region sequence-specific DNA binding; is a intronic transcription regulatory region sequence-specific DNA binding
